SLC25A26 (Homo sapiens): relations recorded in MSigDB transcription factor motif sets

SLC25A26 has its expression controlled by POU1F1; REPIN1.